Organism: Mus musculus
Source: MSigDB 2026.2.Mm, GO biological process

Members (12):
- Exosc6 (exosome component 6)
- Fbll1 (fibrillarin-like 1)
- Parn (poly(A)-specific ribonuclease (deadenylation nuclease))
- Fbl (fibrillarin)
- Dkc1 (dyskeratosis congenita 1, dyskerin)
- Exosc10 (exosome component 10)
- Larp7 (La ribonucleoprotein 7, transcriptional regulator)
- Exosc2 (exosome component 2)
- Tent4b (terminal nucleotidyltransferase 4B)
- Exosc4 (exosome component 4)
- Exosc3 (exosome component 3)
- Exosc5 (exosome component 5)

Set: GOBP_SNO_S_RNA_PROCESSING
sno(s)RNA processing
Exact source: GO:0043144
